# Dopaminergic neuron, Midbrain

Organism: Homo sapiens
Source: CellMarker 2.0
Tissue: Midbrain
Condition: normal

Marker genes (1):
- FOLR1 (folate receptor alpha): experiment (PMID 27580818)

Cell Ontology: CL:0000700
Papers: FolR1: a novel cell surface marker for isolating midbrain dopamine neural progenitors and nascent dopamine neurons. Scientific reports 2016 (PMID 27580818)
